adrb2
Homo sapiens, Harmonizome dataset GeneRIF Biological Term Annotations

adrenoceptor beta 2, surface. This gene encodes beta-2-adrenergic receptor which is a member of the G protein-coupled receptor superfamily. This receptor is directly associated with one of its ultimate effectors, the class C L-type calcium channel Ca(V)1.2. This receptor-channel complex also contains a G protein, an adenylyl cyclase, cAMP-dependent kinase, and the counterbalancing phosphatase, PP2A. The assembly of the signaling complex provides a mechanism that ensures specific and rapid signaling by this G protein-coupled receptor. This gene is intronless. Different polymorphic forms, point mutations, and/or downregulation of this gene are associated with nocturnal asthma, obesity and type 2 diabetes. [provided by RefSeq, Jul 2008] (NCBI Entrez Gene Database, 154)

Set type: biological term
Association: gene-biological term associations from literature-supported statements describing functions of genes
Measurement: association by literature curation

Genes (23):
- ACE (angiotensin I converting enzyme)
- ADRA1A (adrenoceptor alpha 1A)
- ADRA2A (adrenoceptor alpha 2A)
- ADRB1 (adrenoceptor beta 1)
- ADRB2 (adrenoceptor beta 2)
- ADRB3 (adrenoceptor beta 3)
- CCL5 (C-C motif chemokine ligand 5)
- CHRM3 (cholinergic receptor muscarinic 3)
- DBH (dopamine beta-hydroxylase)
- EZH2 (enhancer of zeste 2 polycomb repressive complex 2 subunit)
- FTO (FTO alpha-ketoglutarate dependent dioxygenase)
- GNB3 (G protein subunit beta 3)
- IL10 (interleukin 10)
- KIF21A (kinesin family member 21A)
- LEPR (leptin receptor)
- NMU (neuromedin U)
- NOS1 (nitric oxide synthase 1)
- NOS3 (nitric oxide synthase 3)
- NPY (neuropeptide Y)
- PCNT (pericentrin)
- RRP1B (ribosomal RNA processing 1B)
- SERPINA1 (serpin family A member 1)
- SLC6A4 (solute carrier family 6 member 4)
